Organism: Bos taurus
Source: Gene Ontology annotations
Aspect: cellular component
Evidence codes: IEA electronic annotation; ISS sequence or structural similarity

Genes annotated directly (4):
- C1S (complement C1s): is active in, IEA; ISS
- CFB (complement factor B): is active in, ISS; IEA
- GZMK (granzyme K): is active in, IEA
- MBL2 (mannose binding lectin 2): is active in, IEA

Genes annotated directly: is active in, ISS (5):
C4A C3 C1QB FCN1 C2

GO term: symbiont cell surface
The cell surface of a secondary, endosymbiont organism with which the first organism is interacting. The symbiont is defined as the smaller of the organisms involved in a symbiotic interaction.
Identifier: GO:0106139
Synonyms: endosymbiont cell surface
Parent terms: is a other organism part
